GO term: lysosomal HOPS complex
Species: Gallus gallus
Database: Gene Ontology annotations
Description: Any HOPS complex that is part of a lysosomal membrane.
Identifier: GO:1902501
Synonyms: lysosomal membrane HOPS complex
Parent terms: is a vacuolar HOPS complex; part of lysosomal membrane
Aspect: cellular component
Evidence codes: IEA electronic annotation

Genes annotated directly (1):
- VPS41 (VPS41 subunit of HOPS complex): part of, IEA
